# glomerular epithelial cell development

Organism: Homo sapiens
Source: Harmonizome dataset GO Biological Process Annotations 2015
Set type: biological process

The process whose specific outcome is the progression of a glomerular epithelial cell over time, from its formation to the mature structure. Glomerular epithelial cells are specialized epithelial cells that form part of the glomerulus; there are two types, glomerular parietal epithelial cells and glomerular visceral epithelial cells. (Gene Ontology, GO_0072310)

Genes (9):
BMP4, PODXL, NPHS2, LAMB2, NPHS1, MYO1E, IQGAP1, FOXJ1, MAGI2

Link: http://amigo.geneontology.org/amigo/term/GO:0072310
